Organism: Xenopus tropicalis
Source: Gene Ontology annotations
Aspect: cellular component
Evidence codes: ISS sequence or structural similarity

Genes annotated directly (1):
- pabpn1 (poly(A) binding protein, nuclear 1): located in, ISS

GO term: nuclear inclusion body
An intranuclear focus at which aggregated proteins have been sequestered.
Identifier: GO:0042405
Parent terms: is a inclusion body; part of nucleus
